peptidyl-lysine 5-dioxygenase activity (GO:0070815)
Homo sapiens, miEAA, GO Annotations indirect mature

microRNAs (3):
hsa-miR-484, hsa-miR-92a-3p, hsa-miR-1260b
